Phenotype: abnormal termination of RNA polymerase II transcription
Species: Schizosaccharomyces pombe
Database: PomBase single-locus phenotype annotations
Description: A cellular process phenotype observed in the vegetative growth phase of the life cycle in which the termination of transcription by RNA polymerase II is abnormal. Termination of all transcripts, or a subset of transcripts, may be affected.
Identifier: FYPO:0004811
Synonyms: abnormal RNA polymerase II transcription termination; abnormal termination of RNA polymerase II transcription during vegetative growth
Parent terms: is a abnormal transcription during vegetative growth
Child terms with annotated genes: abnormal termination of RNA polymerase II transcription at rDNA (1); abnormal termination of RNA polymerase II transcription at tDNA (1); abnormal termination of RNA polymerase II transcription at highly transcribed protein-coding genes (1); decreased termination of RNA polymerase II transcription (8); increased termination of RNA polymerase II transcription (7)

Genes whose perturbation gives this phenotype (8):
- dhp1 (5'-3' exoribonuclease Dhp1): dhp1-54 (unknown, Not assayed or wild type, transcript expression level) PMID:24493644
- dis3 (3'-5' exoribonuclease subunit Dis3): dis3+ (wild_type, Knockdown, Chromatin immunoprecipitation experiment) PMID:25240800; dis3-exo- (amino_acid_mutation, Not assayed or wild type, Chromatin immunoprecipitation experiment) PMID:25240800
- hrp1 (CENP-A chaperone, CHD family Hrp1): hrp1delta (deletion, reporter gene assay) PMID:12504018
- mmi1 (YTH family RNA-binding protein Mmi1): mmi1delta (deletion, microscopy) PMID:28765164; mmi1delta (deletion, transcript expression level) PMID:24493644
- pfs2 (mRNA cleavage and polyadenylation specificity factor complex, WD repeat protein Pfs2): pfs2-11 (unknown, Not assayed or wild type, transcript expression level) PMID:24493644
- rna14 (cleavage and polyadenylation specificity factor complex subunit Rna14): rna14-A394E (amino_acid_mutation, Not assayed or wild type, gel electrophoresis) PMID:30076928
- rrp41 (exosome 3'-5' phosphorolytic exoribonuclease Rrp41): rrp41+ (wild_type, Knockdown, Chromatin immunoprecipitation experiment) PMID:25240800; rrp41-co (amino_acid_insertion, Not assayed or wild type, Chromatin immunoprecipitation experiment) PMID:25240800
- rrp6 (exosome 3'-5' exoribonuclease subunit Rrp6): rrp6delta (deletion, microscopy) PMID:28765164; rrp6delta (deletion, transcript expression level) PMID:24493644

Further genes annotated to more specific terms (13):
- dis2 (type 1 serine/threonine-protein phosphatase catalytic subunit Dis2)
- pac1 (double-strand-specific ribonuclease Pac1)
- seb1 (poly(A)site selection protein Seb1)
- ctf1 (cleavage and polyadenylation specificity factor complex subunit Ctf1)
- aps1 (diadenosine 5',5'''-p1,p6-hexaphosphate hydrolase Aps1)
- rpb1 (DNA-directed RNA polymerase II subunit Rpb1)
- dcr1 (dicer)
- asp1 (inositol hexakisphosphate kinase/inositol pyrophosphate synthase)
- res2 (MBF transcription factor complex subunit Res2)
- nc-tgp1 (ncRNA)
- rad24 (14-3-3 protein Rad24)
- cft1 (mRNA processing protein Cft1)
- cdk9 (P-TEFb-associated cyclin-dependent protein kinase Cdk9)
